Regulation of Glycogen Metabolic Process (GO:0070873)
Homo sapiens, Enrichr library GO Biological Process 2026

Set type: genes annotated to a Gene Ontology biological process
Resource: http://www.geneontology.org/

Genes (10):
AKT1, INPP5K, KHK, PPP1R3A, PPP1R3B, PPP1R3C, PPP1R3D, PPP1R3E, PPP1R3F, PPP1R3G
